mitotic sister chromatid segregation
Candida tropicalis MYA-3404, Gene Ontology annotations

The cell cycle process in which replicated homologous chromosomes are organized and then physically separated and apportioned to two sets during the mitotic cell cycle. Each replicated chromosome, composed of two sister chromatids, aligns at the cell equator, paired with its homologous partner. One homolog of each morphologic type goes into each of the resulting chromosome sets.

Identifier: GO:0000070
Synonyms: mitotic chromosome segregation
Parent terms: is a sister chromatid segregation; is a mitotic cell cycle process; part of mitotic nuclear division
Child terms with annotated genes: mitotic chromosome condensation (1)
Aspect: biological process
Evidence codes: IEA electronic annotation

Genes annotated directly: acts upstream of or within, IEA (6):
ESP1, HIR1, CAC2, MAD2, CTRG_05256, CSE4

Further genes annotated to more specific terms (1):
YCS4
